GO term: DNA-(abasic site) binding
Species: Xenopus laevis
Database: Gene Ontology annotations
Description: Binding to a DNA site that has neither a purine nor a pyrimidine base. Apurinic sites can form spontaneously or when DNA glycosylase removes a damaged base.
Identifier: GO:0140431
Synonyms: DNA AP site binding; DNA-(apurinic site/apyrimidinic site) binding
Parent terms: is a damaged DNA binding
Aspect: molecular function
Evidence codes: IDA direct assay

Genes annotated directly (1):
- hmces.L (5-hydroxymethylcytosine binding, ES cell specific L homeolog): enables, IDA PMID:35534579; IDA PMID:36608669
